# carbohydrate transporter activity

Organism: Homo sapiens
Source: Harmonizome dataset GO Molecular Function Annotations 2015
Set type: molecular function

Enables the directed movement of carbohydrate into, out of or within a cell, or between cells. (Gene Ontology, GO_1901476)

Genes (33):
- AQP8 (aquaporin 8)
- AQP2 (aquaporin 2)
- SLC23A2 (solute carrier family 23 member 2)
- AQP5 (aquaporin 5)
- SLC5A2 (solute carrier family 5 member 2)
- SLC17A5 (solute carrier family 17 member 5)
- SLC2A4 (solute carrier family 2 member 4)
- SLC35A3 (solute carrier family 35 member A3)
- SLC2A5 (solute carrier family 2 member 5)
- AQP9 (aquaporin 9)
- AQP6 (aquaporin 6)
- PPBP (pro-platelet basic protein)
- AQP10 (aquaporin 10)
- AQP3 (aquaporin 3 (Gill blood group))
- SLC2A14 (solute carrier family 2 member 14)
- SLC2A9 (solute carrier family 2 member 9)
- SLC35A2 (solute carrier family 35 member A2)
- SLC35A5 (solute carrier family 35 member A5)
- SLC2A6 (solute carrier family 2 member 6)
- AQP4 (aquaporin 4)
- SLC35A4 (solute carrier family 35 member A4)
- AQP7 (aquaporin 7)
- MIP (major intrinsic protein of lens fiber)
- SLC2A3 (solute carrier family 2 member 3)
- SLC2A10 (solute carrier family 2 member 10)
- SLC2A8 (solute carrier family 2 member 8)
- SLC2A1 (solute carrier family 2 member 1)
- SLC35A1 (solute carrier family 35 member A1)
- SLC5A1 (solute carrier family 5 member 1)
- SLC23A1 (solute carrier family 23 member 1)
- SLC2A2 (solute carrier family 2 member 2)
- AQP1 (aquaporin 1 (Colton blood group))
- M6PR (mannose-6-phosphate receptor, cation dependent)

Link: http://amigo.geneontology.org/amigo/term/GO:1901476
